Transcription factor: OVOL1 (ovo like transcriptional repressor 1)
Species: Homo sapiens
Database: ChEA3 tissue library, prostate
Content: genes co-expressed with the factor in samples of this tissue

Co-expressed genes (300):
HCAR3, SDCBP2, HLA-G, FA2H, ZNF750, KRT23, NECTIN4, CLDN4, TMPRSS4, DUOX2, DUOXA1, MAP3K8, EPHX3, TPSP2, ELF3, VGLL1, GRHL3, TRIM31, B3GNT8, HCAR2, DUOXA2, TJP3, PTPRH, RHOV, HCG4B,
AC011513.3, RP11-314N13.10, TGM5, DTX4, FOXI2, RHCG, RNF39, CLCA4, ASS1, GPX2, CYP2AB1P, CAPN14, KRT13, KRT17P1, NR1D1, NCCRP1, RAPGEFL1, CXCL16, MUC20P1, LYPD3, MYZAP, GCOM1, KRT16P3, AKR1C2, HLA-H,
PRSS22, RNASE7, GRB7, CEACAM5, HCG4P11, PADI1, GABRR2, HCG4P7, PIK3IP1, TTC9, KRT4, WFDC2, DEFB1, PGLYRP3, KRT17P2, KLF5, B4GALNT3, MAP1LC3B2, APOBEC3A, GRHL1, TMEM238L, AC015688.3, AKR1C1, KRT19P1, HCG4P8,
KCNK1, DEDD2, IFNGR2, CEACAM7, SCGB1A1, TMEM265, SULT2B1, ADM, APOL1, CASP1P2, KRT78, FOXQ1, CYP4F11, TACSTD2, EPS8L1, MUC20, CXCL17, PLAAT2, GJB4, ABI1, SGPP2, TICAM1, MXD1, AMN, ARRDC2,
CEACAM6, FOXN1, RAB11FIP1, SECTM1, ALOX12, ZBTB7C, AC069513.1, CRYBG2, PGCKA1, IL20, MYH14, DHRS9, CYP4F12, PIM1, MRPS6, LDAF1, GARIN4, PDLIM4, RIPK4, BMP2, DUSP5, AC234582.2, BICD1P1, ZDHHC13, GNA15,
IL1RN, NOS2, DENND2C, PPP1R15A, LCN1P1, KPNA7, SPRR2G, SERPINB3, CSTB, B3GNT3, GALNT5, TJP2, IER5, DNAJC19P3, AKIRIN2, SMIM5, ADGRF4, TMBIM1, HAPLN3, NFKBIA, MYO5B, MSX2, PLEKHG6, LPCAT4, PLAUR,
MUC4, CH17-431G21.1, SCGB3A1, RPL39P5, IRF6, RASSF5, DSG4, SP6, GDPD3, RNF183, NEURL3, SMURF1, CASP1, SPNS2, TINCR, PRDM1, SPRR3, TNFAIP3, S100P, HCG4P3, LRRC8A, KRT17P3, GPR15LG, VILL, PPP4R4,
HK2P1, MSLN, LY6D, SPINT1, PLEKHF1, SRPX2, CYP24A1, MUC21, CRB3, IRAK2, GPRC5A, LIPH, MTCO1P40, CTD-2576F9.1, TMEM92, SLC25A47P1, GGT6, GLRXP3, SBSN, ST14, MMP28, MACC1, DUOX1, HLA-J, HES1,
CARD11, LEMD1, TNK1, ADAM8, SOWAHB, ZFAND2A, NTF3, TGM7, INPP1, PLBD1, LOXL4, OSER1, OVOL2, ZNF165, RP13-104F24.3, SH3BP1, GADD45A, IL1R2, BBC3, DAPP1, CEACAM1, SMAD3, TRIM29, PSMB10, YPEL3,
EEIG1, SMCO2, TRPV4, ADGRF1, MTCO3P22, MALL, IGFBP3, UBALD2, LAYN, PHLDA3, CD7, MAP3K9, MAB21L4, KRTAP3-1, RARG, KRT16P1, CYP2A6, SQSTM1, TBC1D3D, ARC, MPZL3, HS3ST6, CD55, NRARP, ANKRD22,
N4BP3, TAP1, GSDMC, RIOK3, EOLA2, LGALS3, NFKBIE, TMEM102, CDCA4P2, XXBAC-BPG246D15.9, BTG3, FBXW10B, FUT3, TMPRSS11D, IL6, BPIFA2, ECM1, OR2I1, UBD, LURAP1L, CYP2B7P, HIGD1AP1, SLC26A9, TNFAIP2, SLC25A28,
KLK10, LGALS9C, SEMA3B, UGT1A8, CDKN1C, RP11-342M1.6, ARTN, PMAIP1, NLRP7, SLX1B, POLR1H, CCDC146, C10orf55, CDKN2B, STN1, AQP3, PNPLA2, IST1, C15orf62, KRT16P2, GTF2IRD1, GJB3, KLF4, UPK2, HSPA6
